GO term: regulation of mRNA export from nucleus
Species: Sus scrofa
Database: Gene Ontology annotations
Description: Any process that modulates the frequency, rate or extent of the directed movement of mRNA from the nucleus to the cytoplasm.
Identifier: GO:0010793
Parent terms: is a regulation of RNA export from nucleus; is a regulation of ribonucleoprotein complex localization
Regulates: regulates mRNA export from nucleus
Aspect: biological process
Evidence codes: IEA electronic annotation; ISS sequence or structural similarity

Genes annotated directly (1):
- WNK1 (WNK lysine deficient protein kinase 1): involved in, IEA; ISS

Genes annotated directly: involved in, IEA (4):
AKAP8L HHEX NSUN2 SETD2
